# agonadal

Organism: Mus musculus (genes given as human orthologs)
Source: Harmonizome dataset MPO Gene-Phenotype Associations
Set type: phenotype
Association: gene-phenotype associations from phenotyping studies of knockout mice
Measurement: association by various assays depending on phenotype

denoting the absence of gonads (Mammalian Phenotype Ontology, MP_0005644)

Genes (10):
- CBX2 (chromobox 2)
- CPEB1 (cytoplasmic polyadenylation element binding protein 1)
- EMX2 (empty spiracles homeobox 2)
- LHX1 (LIM homeobox 1)
- LHX9 (LIM homeobox 9)
- NR5A1 (nuclear receptor subfamily 5 group A member 1)
- OSR1 (odd-skipped related transcription factor 1)
- TET1 (tet methylcytosine dioxygenase 1)
- TP63 (tumor protein p63)
- WT1 (WT1 transcription factor)

Link: http://www.informatics.jax.org/searches/Phat.cgi?id=MP:0005644
